miR-134-5p
Homo sapiens, TargetScan Human 7.2

Method: predicted from conserved seed matches in 3' UTRs; 8mer sites are usually the strongest, then 7mer-m8 and 7mer-A1

Predicted targets whose best site is 7mer-a1 (50):
- KLHL14 (kelch like family member 14)
- STK40 (serine/threonine kinase 40)
- OSBP (oxysterol binding protein)
- CDK13 (cyclin dependent kinase 13)
- GLUD2 (glutamate dehydrogenase 2)
- CAPN7 (calpain 7)
- KIRREL1 (kirre like nephrin family adhesion molecule 1)
- KRAS (KRas proto-oncogene, GTPase)
- MBNL3 (muscleblind like splicing regulator 3)
- PHLPP2 (PH domain and leucine rich repeat protein phosphatase 2)
- WWC1 (WW and C2 domain containing 1)
- PCNP (PEST proteolytic signal containing nuclear protein)
- RAB21 (RAB21, member RAS oncogene family)
- ASXL2 (ASXL transcriptional regulator 2)
- RABEP1 (rabaptin, RAB GTPase binding effector protein 1)
- TMEM248 (transmembrane protein 248)
- SLIT3 (slit guidance ligand 3)
- SYT11 (synaptotagmin 11)
- GBX2 (gastrulation brain homeobox 2)
- IRAK1 (interleukin 1 receptor associated kinase 1)
- ADAMTS17 (ADAM metallopeptidase with thrombospondin type 1 motif 17)
- KCNK12 (potassium two pore domain channel subfamily K member 12)
- HDAC5 (histone deacetylase 5)
- PHF8 (PHD finger protein 8)
- ZMAT2 (zinc finger matrin-type 2)
- TRIQK (triple QxxK/R motif containing)
- FTSJ3 (FtsJ RNA 2'-O-methyltransferase 3)
- TMEM229B (transmembrane protein 229B)
- KMT5B (lysine methyltransferase 5B)
- RAD51 (RAD51 recombinase)
- SPATS2L (spermatogenesis associated serine rich 2 like)
- TMEM184B (transmembrane protein 184B)
- CAND1 (cullin associated and neddylation dissociated 1)
- ZFYVE9 (zinc finger FYVE-type containing 9)
- FAM168A (family with sequence similarity 168 member A)
- EIF3F (eukaryotic translation initiation factor 3 subunit F)
- MYCBP (MYC binding protein)
- GRIK3 (glutamate ionotropic receptor kainate type subunit 3)
- CCDC93 (CCC complex scaffolding subunit CCDC93)
- PAX8 (paired box 8)
- BICRA (BRD4 interacting chromatin remodeling complex associated protein)
- TMOD1 (tropomodulin 1)
- STK4 (serine/threonine kinase 4)
- SRRM4 (serine/arginine repetitive matrix 4)
- ZNF646 (zinc finger protein 646)
- KCMF1 (potassium channel modulatory factor 1)
- ITGB8 (integrin subunit beta 8)
- RBM22 (RNA binding motif protein 22)
- ZNF618 (zinc finger protein 618)
- PAWR (pro-apoptotic WT1 regulator)

Predicted targets whose best site is 7mer-m8 (61):
- AFF3 (ALF transcription elongation factor 3)
- ALKBH1 (alkB homolog 1, histone H2A dioxygenase)
- AWAT1 (acyl-CoA wax alcohol acyltransferase 1)
- BNC2 (basonuclin zinc finger protein 2)
- CASP8 (caspase 8)
- CCDC180 (coiled-coil domain containing 180)
- CDON (cell adhesion associated, oncogene regulated)
- CEP85L (centrosomal protein 85L)
- CPS1 (carbamoyl-phosphate synthase 1)
- CTNNBL1 (catenin beta like 1)
- CTTNBP2NL (CTTNBP2 N-terminal like)
- DRP2 (dystrophin related protein 2)
- DTD2 (D-aminoacyl-tRNA deacylase 2)
- DYNC1LI2 (dynein cytoplasmic 1 light intermediate chain 2)
- EIF3J (eukaryotic translation initiation factor 3 subunit J)
- EIF5A2 (eukaryotic translation initiation factor 5A2)
- FOSL2 (FOS like 2, AP-1 transcription factor subunit)
- GABRB1 (gamma-aminobutyric acid type A receptor subunit beta1)
- GJC1 (gap junction protein gamma 1)
- GRPEL2 (GrpE like 2, mitochondrial)
- HPSE2 (heparanase 2 (inactive))
- IDH3A (isocitrate dehydrogenase (NAD(+)) 3 catalytic subunit alpha)
- IQSEC2 (IQ motif and Sec7 domain ArfGEF 2)
- IRAG1 (inositol 1,4,5-triphosphate receptor associated 1)
- IRS4 (insulin receptor substrate 4)
- ITGA9 (integrin subunit alpha 9)
- JAKMIP2 (janus kinase and microtubule interacting protein 2)
- KAT7 (lysine acetyltransferase 7)
- KDM2A (lysine demethylase 2A)
- KDM5A (lysine demethylase 5A)
- KLLN (killin, p53 regulated DNA replication inhibitor)
- KMT2D (lysine methyltransferase 2D)
- LSM12 (LSM12 homolog)
- LTB (lymphotoxin beta)
- MAT2A (methionine adenosyltransferase 2A)
- MAT2B (methionine adenosyltransferase 2 non-catalytic beta subunit)
- MLXIP (MLX interacting protein)
- MOSPD1 (motile sperm domain containing 1)
- MYL9 (myosin light chain 9)
- NCBP3 (nuclear cap binding subunit 3)
- NDE1 (nudE neurodevelopment protein 1)
- NEMP1 (nuclear envelope integral membrane protein 1)
- PAK3 (p21 (RAC1) activated kinase 3)
- PIANP (PILR alpha associated neural protein)
- PLXNC1 (plexin C1)
- RALGPS1 (Ral GEF with PH domain and SH3 binding motif 1)
- RASA2 (RAS p21 protein activator 2)
- RIMKLA (ribosomal modification protein rimK like family member A)
- RPAP2 (RNA polymerase II associated protein 2)
- SCAMP1 (secretory carrier membrane protein 1)
- SH2B3 (SH2B adaptor protein 3)
- SLC4A4 (solute carrier family 4 member 4)
- SMAD6 (SMAD family member 6)
- SMU1 (SMU1 DNA replication regulator and spliceosomal factor)
- SRSF2 (serine and arginine rich splicing factor 2)
- TBX20 (T-box transcription factor 20)
- TSC22D1 (TSC22 domain family member 1)
- TULP1 (TUB like protein 1)
- ZBTB10 (zinc finger and BTB domain containing 10)
- ZBTB20 (zinc finger and BTB domain containing 20)
- ZNF462 (zinc finger protein 462)

Predicted targets whose best site is 8mer (86):
JADE2 TRIM44 NDFIP2 C6orf120 GATC AL020996.1 PPP1R7 NIPA1 PHF24 B3GNT9 LVRN GGCX SSBP2 TNFRSF13C ELFN2 MRFAP1 SEC62 ABI2 STAT5B YWHAZ ZNF713 PATZ1 ARL4D SLC30A4 EPB41L5
RHOQ N4BP1 SLC46A1 MFHAS1 ANGPTL4 PIK3CA MLXIPL NHS CNTN2 BDNF CISD3 NRIP1 MSH6 MBNL1 HDX P2RY2 HNMT STX16 TM7SF2 FOXP2 MED13 HAS2 TBX18 CEP128 EXD1
PSD3 DNAAF9 CLEC1A CEP41 ENSG00000111780 PTCHD4 TAT HABP4 AC138655.1 INO80 TCF21 RIMS2 LRRC28 PDCD7 RAN CREB1 MTHFD2 TAB1 GRIK2 CALCOCO2 NSUN5 BCKDK MAGIX FAM168B ENDOD1
CDR1 FASTK TMEM184A FYTTD1 MBTD1 ZMAT5 LRRC14 DPH2 SMIM12 GNAO1 ERMP1
